ectodermal dysplasia 14
Homo sapiens, Alliance of Genome Resources disease annotations

An ectodermal dysplasia characterized by scalp hypotrichosis and hypodontia that has material basis in homozygous or compound heterozygous mutation in the TSPEAR gene on chromosome 21q22.3.

Identifier: DOID:0111662
Synonyms: ECTD14; ECTN14; ECTODERMAL DYSPLASIA 14, HAIR/TOOTH TYPE WITH OR WITHOUT HYPOHIDROSIS; Ectodermal dysplasia-14 of the hair/tooth type; hypohidrotic/hair/tooth/nail type; TSPEAR-related disorder of tooth and hair follicle morphogenesis
Parent terms: is a autosomal recessive disease; is a ectodermal dysplasia
Evidence codes: IAGP association of genotype and phenotype

Associated genes (1):
- TSPEAR (thrombospondin type laminin G domain and EAR repeats): implicated, IAGP
